Organism: Candida parapsilosis CDC317
Source: Gene Ontology annotations
Aspect: biological process
Evidence codes: IEA electronic annotation

Genes annotated directly (2):
- CDC14 (phosphoprotein phosphatase): acts upstream of or within, IEA
- CDC5 (polo kinase): acts upstream of or within, IEA

Further genes annotated to more specific terms (8):
- CDC15 (serine/threonine protein kinase)
- CDC24 (Rho family guanine nucleotide exchange factor)
- CMP1 (calcineurin catalytic subunit A)
- DBF2 (serine/threonine-protein kinase)
- MOB1 (Mob1p)
- RGD1 (Rgd1p)
- RHO1 (Rho family GTPase)
- TEM1 (Ras family GTPase)

GO term: positive regulation of mitotic cytokinesis
Any process that activates or increases the frequency, rate or extent of mitotic cytokinesis.
Identifier: GO:1903490
Synonyms: positive regulation of cytokinesis after mitosis; up regulation of cytokinesis after mitosis; up regulation of mitotic cytokinesis; up-regulation of cytokinesis after mitosis; up-regulation of mitotic cytokinesis; upregulation of cytokinesis after mitosis
Parent terms: is a positive regulation of cytokinesis; is a regulation of mitotic cytokinesis
Regulates: positively regulates mitotic cytokinesis
Child terms with annotated genes: positive regulation of mitotic cytokinetic process (9)
